Transcription factor: AKAP8L (A-kinase anchoring protein 8 like)
Species: Homo sapiens
Database: ChEA3 tissue library, pancreas
Content: genes co-expressed with the factor in samples of this tissue

Co-expressed genes (300):
AKAP17A, ZNF513, FHIP2B, FAM193B, ACAP3, MAN2C1, PI4KAP2, PLXNB1, TSPOAP1, SGSM2, MAU2, ZNF316, SPPL2B, CHKB, MAPK8IP3, ZSWIM8, WASH2P, CLASRP, LENG8, SLC25A29, PTOV1, SH2B1, PICK1, SNRNP70, HEXD,
TMEM259, WASH6P, DOCK6, TLE2, LMBR1L, AGER, TUBGCP6, PLA2G6, SHC2, AP1G2, ANO8, CPT1B, MZF1, TTLL3, TP53I13, AGAP6, DENND6B, SIN3B, RALGDS, CFAP410, NPEPL1, USP20, ATG16L2, RP11-514P8.6, IL17RC,
INPP5E, NBEAL2, CENPT, PPP6R2, PNPLA7, ZMIZ2, CDK10, ARFGAP1, PHYKPL, TEPSIN, NEIL1, FCHSD1, PACS2, ATG4B, YJU2B, OBSL1, CROCC, TYK2, STK36, POU6F1, LZTR1, RHOT2, DENND4B, IDUA, TSC2,
ZNF276, LCAT, APBB3, KMT2B, GGA1, SGSM3, MICAL1, PHF1, NISCH, ARHGAP33, WASH7P, ZBTB48, MIB2, CCDC57, ABHD17A, DGKQ, ZNF692, CXXC1, DCAF5, PILRB, GRAMD1A, ENGASE, AGAP3, TAF1C, MTMR9LP,
MYL5, HDAC10, TMEM175, SNAPC4, ACADVL, NCKAP5L, RGL3, ECHDC2, SH3GLB2, CAPN10, DMPK, RP5-1187M17.10, HIP1R, GOLGA8B, TBC1D17, THBS3, UBALD1, CORO7, PRKRIP1, TOP3B, COQ8B, LZTS2, ZACN, RHPN1, SELENOO,
CHKB-CPT1B, RP5-966M1.6, TNFRSF14, HGS, AHSA2P, RING1, RGL2, TCIRG1, CLK2, CIAO3, SAP25, KIFC2, RP11-274B21.3, RFNG, ARHGEF1, FAAH, ATN1, SFSWAP, ANKS3, WASH3P, MIGA2, CCNL2, VPS9D1, CRTC1, RAB11FIP3,
TRMU, DOT1L, HDAC6, MLLT6, GABBR1, NFATC4, DCAF15, PPP1R12C, KMT5C, NUMBL, DNAH1, AC093838.4, SPSB3, LLGL2, CC2D1A, DUS1L, CDK5RAP3, ZBTB17, ZNF335, PER1, ULK3, MST1P2, LDB1, ZNF444, MROH1,
PCED1A, PLEKHH3, INTS11, LY6G5B, BICRA, CLUHP3, SHFL, PRKD2, E4F1, ZGPAT, CICP14, PIDD1, ACIN1, EME2, RTEL1-TNFRSF6B, CNKSR1, RABL2A, ARRDC1, DTX3, LIME1, AGAP5, CYP2D6, MYO15B, TMEM198B, ZNF205,
RAB40C, UBA7, PPP1R16A, TBKBP1, MTA1, D2HGDH, CSNK1G2, IL11RA, NPIPA1, ZSWIM4, ZFTRAF1, CDK9, EML3, FASTK, ANKRD13D, NPIPB3, SCNN1D, ZNF862, NOXA1, ATXN7L2, RP11-206L10.2, ZNF783, WBP1, HDAC7, COL9A2,
GRIPAP1, LPAR2, NSUN5P1, MAMDC4, AGAP4, MXD4, TMEM63A, FZR1, TMC6, SH3GL1P3, SRRM2, SETDB1, BRF1, ADAMTS10, TNFRSF25, LRSAM1, MRI1, COL27A1, PARP6, PNKP, PLXNA3, LRRC14, RP11-384K6.6, CYTH2, OGFR,
SLC39A13, LUC7L, EGFL8, ANAPC2, PKD1P6, MATCAP1, MMP25, TSHZ2, MAP2K7, TNS2, PLEKHM1P1, MTATP6P1, PIGQ, ABCA7, CCDC88B, ABCC10, STK11, NPIPB5, ADAMTS13, LMNTD2, ULK1, C1orf159, IRF3, CUL9, URGCP,
KIFC3, GDPD5, DMWD, REXO1, AGAP9, MICALL2, EXD3, KDM4B, NPDC1, COLQ, SEMA6C, GLI4, TSNARE1, TAFAZZIN, FCSK, AP3D1, TLE5, ARRDC2, TECPR1, CYBC1, CDK3, CRACR2B, SLC27A1, PPIL2, RP4-800G7.2
